Organism: Candida parapsilosis CDC317
Source: Gene Ontology annotations
Aspect: biological process
Evidence codes: IEA electronic annotation

Genes annotated directly (1):
- CPAR2_105990 (uncharacterized protein): acts upstream of or within, IEA

GO term: selenoneine biosynthetic process
The chemical reactions and pathways resulting in the formation of selenoneine.
Identifier: GO:1903257
Synonyms: selenoneine anabolism; selenoneine biosynthesis; selenoneine formation; selenoneine synthesis
Parent terms: is a amino-acid betaine biosynthetic process; is a modified histidine biosynthetic process
